PMC2748726 F1
Homo sapiens, Enrichr library PFOCR Pathways 2023

Study: PMC2748726
Set type: genes read from a pathway figure of a published paper
Resource: https://pfocr.wikipathways.org/

Genes (9):
- ATR (ATR checkpoint kinase)
- BCL6 (BCL6 transcription repressor)
- BPI (bactericidal permeability increasing protein)
- CD40 (CD40 molecule)
- CDKN1A (cyclin dependent kinase inhibitor 1A)
- CHEK1 (checkpoint kinase 1)
- IRF4 (interferon regulatory factor 4)
- PRDM1 (PR/SET domain 1)
- TP53 (tumor protein p53)
